Organism: Homo sapiens
Source: miEAA, GO Annotations indirect mature

microRNAs (336):
hsa-let-7a-5p, hsa-let-7b-5p, hsa-let-7c-3p, hsa-let-7c-5p, hsa-let-7d-5p, hsa-let-7e-5p, hsa-let-7f-5p, hsa-let-7g-5p, hsa-let-7i-5p, hsa-miR-1-3p, hsa-miR-106b-5p, hsa-miR-1202, hsa-miR-124-3p, hsa-miR-1245a, hsa-miR-1257, hsa-miR-125b-5p, hsa-miR-1266-3p, hsa-miR-127-3p, hsa-miR-1271-5p, hsa-miR-1275, hsa-miR-1277-5p, hsa-miR-128-1-5p, hsa-miR-128-2-5p, hsa-miR-128-3p, hsa-miR-1295b-3p,
hsa-miR-130b-5p, hsa-miR-133a-5p, hsa-miR-134-3p, hsa-miR-1343-3p, hsa-miR-1343-5p, hsa-miR-138-5p, hsa-miR-142-5p, hsa-miR-143-3p, hsa-miR-147a, hsa-miR-149-5p, hsa-miR-155-5p, hsa-miR-15a-5p, hsa-miR-15b-5p, hsa-miR-16-2-3p, hsa-miR-16-5p, hsa-miR-17-5p, hsa-miR-181a-5p, hsa-miR-182-5p, hsa-miR-183-5p, hsa-miR-1911-5p, hsa-miR-193b-3p, hsa-miR-195-3p, hsa-miR-195-5p, hsa-miR-196a-5p, hsa-miR-196b-5p,
hsa-miR-1976, hsa-miR-19a-3p, hsa-miR-19b-3p, hsa-miR-200a-5p, hsa-miR-200b-3p, hsa-miR-200b-5p, hsa-miR-200c-3p, hsa-miR-203a-5p, hsa-miR-20a-5p, hsa-miR-20b-5p, hsa-miR-21-5p, hsa-miR-2116-5p, hsa-miR-214-5p, hsa-miR-216a-3p, hsa-miR-22-5p, hsa-miR-221-3p, hsa-miR-222-3p, hsa-miR-223-3p, hsa-miR-223-5p, hsa-miR-224-3p, hsa-miR-224-5p, hsa-miR-24-3p, hsa-miR-26a-5p, hsa-miR-26b-5p, hsa-miR-27a-3p,
hsa-miR-27b-3p, hsa-miR-28-5p, hsa-miR-30a-5p, hsa-miR-30b-5p, hsa-miR-30c-5p, hsa-miR-30d-5p, hsa-miR-30e-5p, hsa-miR-3121-5p, hsa-miR-3123, hsa-miR-3125, hsa-miR-3136-3p, hsa-miR-3150a-3p, hsa-miR-3151-5p, hsa-miR-3153, hsa-miR-3163, hsa-miR-3175, hsa-miR-3179, hsa-miR-320a-3p, hsa-miR-320b, hsa-miR-320c, hsa-miR-320d, hsa-miR-328-5p, hsa-miR-339-5p, hsa-miR-342-5p, hsa-miR-34a-5p,
hsa-miR-3606-5p, hsa-miR-361-3p, hsa-miR-3662, hsa-miR-3674, hsa-miR-3675-5p, hsa-miR-3681-3p, hsa-miR-369-3p, hsa-miR-3692-5p, hsa-miR-370-3p, hsa-miR-371a-5p, hsa-miR-375-3p, hsa-miR-376a-2-5p, hsa-miR-383-3p, hsa-miR-3908, hsa-miR-3916, hsa-miR-3925-5p, hsa-miR-3935, hsa-miR-3936, hsa-miR-3941, hsa-miR-3942-5p, hsa-miR-3972, hsa-miR-410-3p, hsa-miR-424-5p, hsa-miR-4255, hsa-miR-4257,
hsa-miR-4260, hsa-miR-4274, hsa-miR-429, hsa-miR-4328, hsa-miR-4429, hsa-miR-4446-5p, hsa-miR-4447, hsa-miR-4458, hsa-miR-4472, hsa-miR-4490, hsa-miR-4496, hsa-miR-4499, hsa-miR-4500, hsa-miR-450a-2-3p, hsa-miR-4517, hsa-miR-452-5p, hsa-miR-4539, hsa-miR-4641, hsa-miR-4643, hsa-miR-466, hsa-miR-4664-5p, hsa-miR-4665-5p, hsa-miR-4672, hsa-miR-4677-5p, hsa-miR-4681,
hsa-miR-4690-3p, hsa-miR-4697-3p, hsa-miR-4703-5p, hsa-miR-4704-3p, hsa-miR-4747-3p, hsa-miR-4755-5p, hsa-miR-4766-3p, hsa-miR-4767, hsa-miR-4776-3p, hsa-miR-4777-5p, hsa-miR-4781-3p, hsa-miR-4789-3p, hsa-miR-4793-5p, hsa-miR-4803, hsa-miR-484, hsa-miR-486-5p, hsa-miR-488-3p, hsa-miR-491-5p, hsa-miR-494-3p, hsa-miR-497-3p, hsa-miR-497-5p, hsa-miR-5002-5p, hsa-miR-5004-3p, hsa-miR-5006-3p, hsa-miR-5006-5p,
hsa-miR-5010-3p, hsa-miR-5011-5p, hsa-miR-505-5p, hsa-miR-5087, hsa-miR-511-5p, hsa-miR-513a-5p, hsa-miR-518a-5p, hsa-miR-518d-5p, hsa-miR-518e-5p, hsa-miR-518f-5p, hsa-miR-5197-5p, hsa-miR-519a-5p, hsa-miR-519b-5p, hsa-miR-519c-5p, hsa-miR-519d-3p, hsa-miR-520c-5p, hsa-miR-520g-5p, hsa-miR-522-3p, hsa-miR-522-5p, hsa-miR-523-5p, hsa-miR-526a-5p, hsa-miR-527, hsa-miR-545-5p, hsa-miR-548a-5p, hsa-miR-548aa,
hsa-miR-548ab, hsa-miR-548ac, hsa-miR-548ad-5p, hsa-miR-548ae-5p, hsa-miR-548ak, hsa-miR-548am-5p, hsa-miR-548ao-5p, hsa-miR-548ap-3p, hsa-miR-548ap-5p, hsa-miR-548aq-5p, hsa-miR-548ar-5p, hsa-miR-548as-5p, hsa-miR-548au-5p, hsa-miR-548av-3p, hsa-miR-548ax, hsa-miR-548ay-5p, hsa-miR-548b-5p, hsa-miR-548bb-3p, hsa-miR-548bb-5p, hsa-miR-548c-5p, hsa-miR-548d-3p, hsa-miR-548d-5p, hsa-miR-548g-3p, hsa-miR-548h-3p, hsa-miR-548h-5p,
hsa-miR-548i, hsa-miR-548j-5p, hsa-miR-548n, hsa-miR-548o-5p, hsa-miR-548t-3p, hsa-miR-548u, hsa-miR-548w, hsa-miR-548y, hsa-miR-548z, hsa-miR-5572, hsa-miR-5579-3p, hsa-miR-5585-5p, hsa-miR-559, hsa-miR-5590-3p, hsa-miR-5680, hsa-miR-5681a, hsa-miR-5685, hsa-miR-570-3p, hsa-miR-580-5p, hsa-miR-582-3p, hsa-miR-583, hsa-miR-590-3p, hsa-miR-590-5p, hsa-miR-595, hsa-miR-6073,
hsa-miR-6090, hsa-miR-6131, hsa-miR-615-3p, hsa-miR-621, hsa-miR-624-5p, hsa-miR-625-3p, hsa-miR-627-3p, hsa-miR-646, hsa-miR-6507-3p, hsa-miR-6514-3p, hsa-miR-652-3p, hsa-miR-653-5p, hsa-miR-655-5p, hsa-miR-6733-5p, hsa-miR-6739-5p, hsa-miR-6742-3p, hsa-miR-6742-5p, hsa-miR-6750-3p, hsa-miR-6751-5p, hsa-miR-6763-5p, hsa-miR-6768-5p, hsa-miR-6779-3p, hsa-miR-6782-5p, hsa-miR-6783-3p, hsa-miR-6795-5p,
hsa-miR-6796-5p, hsa-miR-6803-5p, hsa-miR-6811-3p, hsa-miR-6818-3p, hsa-miR-6818-5p, hsa-miR-6825-5p, hsa-miR-6830-3p, hsa-miR-6832-5p, hsa-miR-6838-5p, hsa-miR-6847-3p, hsa-miR-6847-5p, hsa-miR-6852-5p, hsa-miR-6859-5p, hsa-miR-6864-5p, hsa-miR-6867-5p, hsa-miR-6875-3p, hsa-miR-6877-5p, hsa-miR-6881-5p, hsa-miR-6882-5p, hsa-miR-6883-3p, hsa-miR-6885-5p, hsa-miR-6887-5p, hsa-miR-6890-5p, hsa-miR-6893-3p, hsa-miR-7-5p,
hsa-miR-7106-5p, hsa-miR-7109-5p, hsa-miR-7150, hsa-miR-7151-5p, hsa-miR-7155-3p, hsa-miR-7158-5p, hsa-miR-7161-5p, hsa-miR-7515, hsa-miR-758-3p, hsa-miR-760, hsa-miR-766-3p, hsa-miR-766-5p, hsa-miR-802, hsa-miR-8060, hsa-miR-8062, hsa-miR-8068, hsa-miR-8079, hsa-miR-8080, hsa-miR-8084, hsa-miR-8485, hsa-miR-874-5p, hsa-miR-877-3p, hsa-miR-885-3p, hsa-miR-888-5p, hsa-miR-889-3p,
hsa-miR-921, hsa-miR-92a-3p, hsa-miR-92b-3p, hsa-miR-93-5p, hsa-miR-939-3p, hsa-miR-939-5p, hsa-miR-941, hsa-miR-95-5p, hsa-miR-96-5p, hsa-miR-98-5p, hsa-miR-99b-3p

microRNA set: adenyl-nucleotide exchange factor activity (GO:0000774)
